negative regulation of type B pancreatic cell proliferation (GO:1904691)
Mus musculus, miEAA, GO Annotations indirect mature

microRNAs (8):
- mmu-miR-329-3p
- mmu-miR-743b-3p
- mmu-miR-181a-5p
- mmu-miR-24-3p
- mmu-miR-362-3p
- mmu-miR-598-3p
- mmu-miR-297a-5p
- mmu-miR-743a-3p
